Organism: Homo sapiens
Source: Probes & Drugs

Targets (5):
- SSTR1 (somatostatin receptor 1): biochemical pActivity 8.28
- SSTR4 (somatostatin receptor 4): biochemical pActivity 9.22
- SSTR3 (somatostatin receptor 3): biochemical pActivity 7.41
- SSTR2 (somatostatin receptor 2): biochemical pActivity 7.82
- SSTR5 (somatostatin receptor 5): biochemical pActivity 7.89

Compound: Des-AA1,2,5,12,13-[D-Trp8]SRIF
